# GOBP_POSITIVE_REGULATION_OF_SODIUM_ION_TRANSPORT

Organism: Mus musculus
Source: MSigDB 2026.2.Mm, GO biological process

positive regulation of sodium ion transport

Members (45):
Adrb2, Ahcyl1, Akt1, Akt2, Akt3, Ank3, Arf1, Atp1b1, Atp1b2, Atp1b3, Chp1, Cnksr3, Cntn1, Cxcl1, Dnm2, Fgf12, Fgf13, Fgf14, Fxyd1, Fxyd2, Fxyd3, Fxyd4, Fxyd5, Fxyd6, Fxyd7,
Gnas, Gpd1l, Gper1, Ikbkb, Kif5b, Mllt6, Nedd4l, Nkx2-5, Nos1, Prss8, Scn1b, Scn2b, Scn3b, Scn4b, Scn5a, Sgk1, Stk39, Tesc, Wnk2, Wnk3

Exact source: GO:0010765
